Organism: Homo sapiens
Source: HGNC gene groups

Members (5):
ZIC4, ZIC1, ZIC2, ZIC5, ZIC3

Gene group: ZIC family zinc fingers (ZIC)
The ZIC family comprises five members (ZIC1-5), homologous with the odd-paired (OPA) gene in Drosophila melanogaster. These transcription factors contain five Cys2His zinc finger domains, constituting one of the most abundant transcription factor families in human cells. ZIC proteins significantly contribute to transcriptional regulation and chromatin remodeling. References: PMID:38747731, PMID:32753700, PMID:29905849.
Identifier: HGNC group 3477
